# Endotoxemia

Organism: Mus musculus
Source: Rat Genome Database disease ontology annotations
Evidence codes: EXP inferred from experiment; IDA direct assay; IEP expression pattern; IMP mutant phenotype; ISO sequence orthology

A condition characterized by the presence of ENDOTOXINS in the blood. On lysis, the outer cell wall of gram-negative bacteria enters the systemic circulation and initiates a pathophysiologic cascade of pro-inflammatory mediators.

Genes annotated directly (165):
- Timp3: ISO PMID:17083784
- Lpcat1: treatment, ISO PMID:39922328
- Ptger1: ISO PMID:26910812
- Cxcl5 (C-X-C motif chemokine ligand 5): IEP PMID:9766630
- Adra2a: onset, ISO PMID:20302880
- Nos2: ISO from CTD PMID:12620498; ISO PMID:16787348; ISO PMID:20519137
- Cd40: IDA PMID:20473113
- Sod2: ISO from CTD PMID:16741687
- Ptger3: ISO PMID:26910812
- Socs1: IEP PMID:15169905
- F2: ISO PMID:10887118; ISO PMID:20519137; ISO PMID:21396682; 1 more | severity, ISO PMID:7615203; ISO PMID:9863491 | treatment, ISO PMID:10604885; ISO PMID:25396762
- Casp7: IMP PMID:19168786
- Il1b: ISO PMID:17201737
- Agtr1a: ISO PMID:16725227
- Cxcl2: IEP PMID:9766630
- Trem1: ISO PMID:15585833 | treatment, IEP PMID:21507332
- Ahr: severity, IMP PMID:24930766
- Bche: ISO PMID:17657467
- Mmp3: ISO PMID:17083784
- Ltc4s: ISO PMID:15619010
- Plat: treatment, ISO PMID:9091588
- Slpi: ISO PMID:25466948
- Abcb11: ISO PMID:9828229
- Pck2: ISO PMID:19268478
- Foxp3 (forkhead box P3): ISO PMID:19998507
- Igfbp3: ISO PMID:18492809
- Cebpb: IDA PMID:14659593 | treatment, ISO PMID:15192048
- Ephx2 (epoxide hydrolase 2, cytoplasmic): IMP PMID:19154430
- Tbxas1: ISO PMID:15647606
- Gch1: ISO PMID:14647062; ISO PMID:9388472 | treatment, ISO PMID:16845913
- Mapk14 (mitogen-activated protein kinase 14): ISO PMID:21641970 | treatment, ISO PMID:24312512
- Pcsk1: ISO PMID:16337011
- Atf2: ISO PMID:21641970 | treatment, ISO PMID:24312512
- Ptger4: ISO PMID:11058222
- Mir146: treatment, IEP PMID:30867482
- Akt1: ISO PMID:22824368
- F8: ISO PMID:11092686
- Nr3c1: ISO PMID:15640646
- Slc18a3: ISO PMID:17306796
- Apoe: ISO PMID:9153287
- Irak3 (interleukin-1 receptor-associated kinase 3): ISO PMID:17982103
- Mc4r: ISO PMID:21343543
- Vwf: ISO PMID:2650559
- Serpinf1: ISO PMID:12386642
- Hmgb1 (high mobility group box 1): ISO PMID:18503231
- Itga2b: ISO PMID:15280099
- Igfals: ISO PMID:12217886
- Hsf1: treatment, ISO PMID:25571843
- Gfer: ISO PMID:23073658
- Cps1: ISO from CTD PMID:16741687
- Ass1: ISO PMID:10652239
- Pparg: ISO PMID:21641970
- F7: ISO PMID:11092686 | treatment, IMP PMID:16378835
- Csf3 (colony stimulating factor 3 (granulocyte)): treatment, ISO PMID:9514298
- Thbd: IEP PMID:20348393; ISO PMID:12611420; ISO PMID:19487933
- Il13: treatment, ISO PMID:10674721
- Slc7a5: ISO PMID:26337286
- Abcc2: ISO PMID:16572733
- Nfe2l2: treatment, ISO PMID:26646455
- Serping1: treatment, ISO PMID:18652771
- Ace: ISO PMID:3028670
- Ifng (interferon gamma): ISO PMID:9195172
- F3: ISO PMID:20858853; ISO PMID:21396682 | treatment, IMP PMID:8956768
- Adamts1: ISO PMID:23025351
- Mme: severity, ISO PMID:11078421
- Ccl2: ISO PMID:19060786
- Lbp: ISO PMID:8418776 | treatment, IMP PMID:16307218; ISO PMID:8593028
- Socs3: IEP PMID:15169905; ISO PMID:12217886
- Igf1: ISO PMID:12217886; ISO PMID:18492809
- Il6: ISO PMID:10235303; ISO PMID:19449282; ISO PMID:21396682; 1 more
- Nfkbia (nuclear factor of kappa light polypeptide gene enhancer in B cells inhibitor, alpha): exacerbates, IMP PMID:19098124 | treatment, IEP PMID:10229101
- Myh7: ISO PMID:7874842
- Apoa1 (apolipoprotein A-I): treatment, ISO PMID:18593575; ISO PMID:23227448
- Ache: ISO PMID:17657467
- Bax: ISO PMID:23940949
- Ghr: ISO PMID:12217886; ISO PMID:12654216
- Casp9: treatment, ISO PMID:23214195
- Stat5b: ISO PMID:17327369
- Tlr2: ISO PMID:12610323 | treatment, ISO PMID:22172266
- Cbs: IMP PMID:27748832; ISO PMID:16100527 | severity, IEP PMID:27748832; IMP PMID:24702258
- Atp5f1a: ISO from CTD PMID:16741687
- Hmox1: treatment, ISO PMID:21396999
- Gpt: treatment, ISO PMID:25514429
- Ido1: IMP PMID:24930766; IMP PMID:28077574
- Cxcl1: IEP PMID:9766630
- Mt2: ISO PMID:22100509
- Mir155: IEP PMID:28970282; IEP PMID:29979224 | treatment, IEP PMID:28264607; IEP PMID:29079998
- Cs: ISO PMID:25674200
- Mif: ISO PMID:16601957
- Pla2g7 (phospholipase A2, group VII (platelet-activating factor acetylhydrolase, plasma)): ISO PMID:10748027
- Tbxa2r: ISO PMID:15647606; ISO PMID:2580129
- Nos3: ISO PMID:10462376
- Proc: treatment, ISO PMID:18205901; ISO PMID:23170801
- Il1rn: ISO PMID:1385928 | treatment, ISO PMID:8855299
- Pf4: treatment, ISO PMID:20601223
- Myh6: ISO PMID:7874842
- F12 (coagulation factor XII (Hageman factor)): ISO PMID:11092686
- Apob: ISO PMID:16719989
- Cx3cl1: ISO PMID:19282612
- Ccl5: ISO PMID:16215387
- Ptgis: treatment, ISO PMID:11076704
- Fga: treatment, ISO PMID:19295478
- Cd14: ISO PMID:12046090
- Npy: treatment, ISO PMID:15342191
- Ccr1: IMP PMID:17016504
- Il10: IEP PMID:28664613 | treatment, IEP PMID:27943364
- Irs1 (insulin receptor substrate 1): IDA PMID:21206533
- Abcb1b (ATP-binding cassette, sub-family B member 1B): EXP from CTD PMID:20300455; ISO PMID:9828229
- Abcc8: ISO PMID:17285300
- Slc38a5: ISO PMID:20036385
- Pcsk2: ISO PMID:16337011
- Igfbp5: ISO PMID:12217886
- Fas: ISO PMID:20428798
- C5ar1 (complement component 5a receptor 1): ISO PMID:9272704
- Muc2: ISO PMID:19099858
- Otc: ISO from CTD PMID:16741687
- Casp3: ISO PMID:23940949
- Adipor2 (adiponectin receptor 2): severity, ISO PMID:23838384
- Hspa9: ISO from CTD PMID:16741687
- Pgf: IEP PMID:16702604
- Sparc: ISO PMID:10703670
- Casp1: ISO PMID:17384935
- Icam1: ISO PMID:19776691
- Tnf: ISO PMID:17324147; ISO PMID:20519137; ISO PMID:21396682; 1 more | treatment, IEP PMID:10493164; ISO PMID:12813371; ISO PMID:15242491; 1 more
- Tdo2: severity, IMP PMID:24930766
- Igfbp1: ISO PMID:12217886
- Gsr: treatment, ISO PMID:25469663
- Ren1: IEP PMID:30027346; ISO PMID:16512638
- Ep300: ISO PMID:23936185
- Ptafr: treatment, ISO PMID:2178565
- Tlr4: IEP PMID:23977376 | disease progression, IMP PMID:23977376 | treatment, ISO PMID:22172266
- Slc22a2: treatment, ISO PMID:18313662
- Mt3: ISO PMID:12135776
- Bcl2: ISO PMID:23940949
- Ido2: IMP PMID:24930766
- Slc22a1: treatment, ISO PMID:18313662
- Abcb1a: ISO PMID:26977098
- Serpinc1: ISO PMID:15995859; ISO PMID:20519137; ISO PMID:21396682 | treatment, ISO PMID:16457847
- Map2: IEP PMID:21421895
- Adipoq: ISO PMID:23838384
- Vcam1: ISO PMID:20061033
- Serpine1: ISO PMID:21396682 | treatment, ISO PMID:25396762
- Hspd1: ISO PMID:16675490; ISO from CTD PMID:16741687
- Ptger2: ISO PMID:26910812
- Prkn: IEP PMID:28615325
- F5: ISO PMID:11092686
- Tfpi: treatment, ISO PMID:17537762
- Aldoa (aldolase A, fructose-bisphosphate): ISO PMID:16930621
- Mapk8: ISO PMID:12207162
- Pecam1: IMP PMID:22119535
- Edn1 (endothelin 1): ISO PMID:11206318
- Asl: ISO PMID:10652239
- Epo: treatment, ISO PMID:23214195
- Ptgs2: ISO PMID:21641970; ISO PMID:26910812
- Alox5: ISO from CTD PMID:15328337
- Itgb3: ISO PMID:15280099
- Lcn2: IEP PMID:21943033
- Agtr2: ISO PMID:16725227
- Il1a: IEP PMID:9636192; ISO PMID:22426124
- Akp3: IMP PMID:23569246
- Pck1 (phosphoenolpyruvate carboxykinase 1, cytosolic): ISO PMID:12217886; ISO PMID:19268478
- Slc38a3 (solute carrier family 38, member 3): ISO PMID:20036385
- Prkaa1 (protein kinase, AMP-activated, alpha 1 catalytic subunit): IEP PMID:20421294
- Actc1: ISO PMID:11680626
- Keap1: IMP PMID:22609006

Further genes annotated to more specific terms (1):
Htr2a

Identifier: DOID:9005930
Synonyms: Endotoxemias
Parent terms: is a Toxemia; part of Bacteremia
Child terms with annotated genes: endotoxin shock (2)
